microRNA set: collagen type III trimer (GO:0005586)
Species: Homo sapiens
Database: miEAA, GO Annotations indirect mature

microRNAs (11):
hsa-miR-29b-1-5p, hsa-miR-29c-3p, hsa-miR-335-5p, hsa-let-7b-5p, hsa-miR-767-5p, hsa-miR-29a-5p, hsa-let-7d-5p, hsa-miR-29b-3p, hsa-miR-29a-3p, hsa-miR-143-3p, hsa-miR-455-3p
